Organism: Homo sapiens
Source: miEAA, miRPathDB WikiPathways mature

microRNAs (4):
hsa-miR-27a-5p, hsa-miR-29b-3p, hsa-miR-7160-3p, hsa-miR-26b-3p

microRNA set: Oxysterols derived from cholesterol
